Organism: Homo sapiens
Source: TransmiR v3, ChIP-seq

Level 1: binding at a predicted promoter (23):
hsa-mir-1296, hsa-mir-3688-2, hsa-mir-338, hsa-mir-1-2, hsa-mir-4648, hsa-mir-3198-2, hsa-mir-3661, hsa-mir-657, hsa-mir-3682, hsa-mir-3621, hsa-mir-671, hsa-mir-548s, hsa-mir-3940, hsa-mir-133a-1, hsa-mir-6073, hsa-mir-1250, hsa-mir-3919, hsa-mir-5093, hsa-mir-1293, hsa-mir-6863, hsa-mir-6745, hsa-mir-6784, hsa-mir-4289

Level 2: binding at a promoter supported by high-throughput data (15):
hsa-mir-6802 hsa-mir-942 hsa-mir-1288 hsa-mir-3655 hsa-mir-5094 hsa-mir-6804 hsa-mir-3146 hsa-mir-6878 hsa-mir-6803 hsa-mir-664a hsa-mir-5089 hsa-mir-301a hsa-mir-5009 hsa-mir-320b-2 hsa-mir-454

Transcription factor: PITX3 (paired like homeodomain 3)
